Disease: branchiootorenal syndrome 2
Species: Homo sapiens
Database: Alliance of Genome Resources disease annotations
Description: A branchiootorenal syndrome that has material basis in heterozygous mutation in the SIX5 gene on chromosome 19q13.32.
Identifier: DOID:0111424
Synonyms: BOR2
Parent terms: is a branchiootorenal syndrome
Evidence codes: IAGP association of genotype and phenotype

Associated genes (1):
- SIX5 (SIX homeobox 5): implicated, IAGP
